# ceramide metabolic process (GO:0006672)

Organism: Mus musculus
Source: miEAA, GO Annotations indirect mature

microRNAs (18):
mmu-miR-1192, mmu-miR-124-3p, mmu-miR-149-5p, mmu-miR-16-5p, mmu-miR-17-5p, mmu-miR-181a-5p, mmu-miR-19b-3p, mmu-miR-297a-5p, mmu-miR-3059-5p, mmu-miR-3073a-5p, mmu-miR-324-3p, mmu-miR-433-3p, mmu-miR-470-5p, mmu-miR-495-3p, mmu-miR-686, mmu-miR-709, mmu-miR-758-3p, mmu-miR-7b-5p
